Organism: Homo sapiens
Source: Harmonizome dataset CCLE Cell Line Gene CNV Profiles
Set type: cell line
Association: gene-cell line associations by copy number variation of gene across cell lines
Measurement: copy number variation by microarray

High copy number (12):
ASCC3 RAB40C LINC01003 FABP5P3 DDX11L10 KMT2C CT45A6 FAM66C SAGE1 CT45A5 PTCHD1-AS CDR2

Low copy number (90):
- CFAP210 (cilia and flagella associated protein 210)
- PHOSPHO2 (phosphatase, orphan 2)
- LINC01124 (long independently transcribed non-coding RNA 1124)
- METTL8 (methyltransferase 8, tRNA N3-cytidine)
- SSB (small RNA binding exonuclease protection factor La)
- METTL5 (methyltransferase 5, N6-adenosine)
- UBR3 (ubiquitin protein ligase E3 component n-recognin 3)
- PPIG (peptidylprolyl isomerase G)
- DCAF17 (DDB1 and CUL4 associated factor 17)
- KLHL23 (kelch like family member 23)
- SP5 (Sp5 transcription factor)
- DYNC1I2 (dynein cytoplasmic 1 intermediate chain 2)
- GAD1 (glutamate decarboxylase 1)
- GORASP2 (golgi reassembly stacking protein 2)
- ETV5 (ETS variant transcription factor 5)
- PTPN5 (protein tyrosine phosphatase non-receptor type 5)
- KLHL41 (kelch like family member 41)
- BBS5 (Bardet-Biedl syndrome 5)
- FASTKD1 (FASTK mitochondrial RNA regulator 1)
- CERS6-AS1 (CERS6 antisense RNA 1)
- SPC25 (SPC25 component of NDC80 kinetochore complex)
- DHRS9 (dehydrogenase/reductase 9)
- B3GALT1 (beta-1,3-galactosyltransferase 1)
- PHOSPHO2-KLHL23 (PHOSPHO2-KLHL23 readthrough)
- ANK2 (ankyrin 2)
- FBXO8 (F-box protein 8)
- FHL5 (four and a half LIM domains 5)
- UFL1 (UFM1 specific ligase 1)
- G6PC2 (glucose-6-phosphatase catalytic subunit 2)
- MIR4774 (microRNA 4774)
- VCX2 (variable charge X-linked 2)
- MIR651 (microRNA 651)
- CYBRD1 (cytochrome b reductase 1)
- TLK1 (tousled like kinase 1)
- ZFYVE16 (zinc finger FYVE-type containing 16)
- KHDRBS3 (KH RNA binding domain containing, signal transduction associated 3)
- NOSTRIN (nitric oxide synthase trafficking)
- LOC100129345
- BCHE (butyrylcholinesterase)
- HISLA (HIF1A stabilizing long noncoding RNA)
- CTSE (cathepsin E)
- GPR65 (G protein-coupled receptor 65)
- GPM6A (glycoprotein M6A)
- AVEN (apoptosis and caspase activation inhibitor)
- UBE3D (ubiquitin protein ligase E3D)
- ASAH2 (N-acylsphingosine amidohydrolase 2)
- STK39 (serine/threonine kinase 39)
- LRP2 (LDL receptor related protein 2)
- VCX (variable charge X-linked)
- ABCB11 (ATP binding cassette subfamily B member 11)
- GK (glycerol kinase)
- TAFA4 (TAFA chemokine like family member 4)
- VCX3A (variable charge X-linked 3A)
- FSTL5 (follistatin like 5)
- RIT2 (Ras like without CAAX 2)
- GOLGA8B (golgin A8 family member B)
- STS (steroid sulfatase)
- PSD3 (pleckstrin and Sec7 domain containing 3)
- MYO3B (myosin IIIB)
- MIR4767 (microRNA 4767)
- PNPLA4 (patatin like domain 4, phospholipase and triacylglycerol lipase)
- GOLGA8A (golgin A8 family member A)
- GNL3L (G protein nucleolar 3 like)
- ULK4 (unc-51 like kinase 4)
- TSR2 (TSR2 ribosome maturation factor)
- FGD1 (FYVE, RhoGEF and PH domain containing 1)
- CHAT (choline O-acetyltransferase)
- USP22 (ubiquitin specific peptidase 22)
- MIR605 (microRNA 605)
- LOC727924
- PRKCI (protein kinase C iota)
- LRRC34 (leucine rich repeat containing 34)
- SAMD7 (sterile alpha motif domain containing 7)
- LOC100128164
- SEC62 (SEC62 preprotein translocation factor)
- ACTRT3 (actin related protein T3)
- MYNN (myoneurin)
- CERS6 (ceramide synthase 6)
- GPR160 (G protein-coupled receptor 160)
- LRRC31 (leucine rich repeat containing 31)
- TERC (telomerase RNA component)
- HSF2BP (heat shock transcription factor 2 binding protein)
- CLDN11 (claudin 11)
- MIR5007 (microRNA 5007)
- SKIL (SKI like proto-oncogene)
- PHC3 (polyhomeotic homolog 3)
- LRRIQ4 (leucine rich repeats and IQ motif containing 4)
- FAM95A (family with sequence similarity 95 member A)
- SLC7A14 (solute carrier family 7 member 14)
- ANKRD20A8P (ankyrin repeat domain 20 family member A8, pseudogene)

Gene list: A375
